HOXD4 (homeobox D4)
Homo sapiens, RegNetwork

Targets (5):
- MEIS1 (Meis homeobox 1)
- PBX1 (PBX homeobox 1)
- HIPK1 (homeodomain interacting protein kinase 1)
- CREBBP (CREB binding lysine acetyltransferase)
- EP300 (EP300 lysine acetyltransferase)
